Disease: SHOX-related short stature
Species: Homo sapiens
Database: Orphanet rare diseases and associated genes
Description: SHOX-related short stature is a primary bone dysplasia characterized by a height that is 2 standard deviations below the corresponding mean height for a given age, sex and population group, in the absence of obvious skeletal abnormalities and other diseases and with normal developmental milestones. Patients present normal bone age with normal limbs, shortening of the extremities (significantly lower extremities-trunk and sitting height-to-height ratios), normal hGH values, normal karyotype, and Leri-Weill dyschondrosteosis-like radiological signs (e.g. triangularization of distal radial epiphyses, pyramidalization of distal carpal row, and lucency of the distal radius on the ulnar side). Mesomelic disproportions and Madelung deformity are not apparent at a young age, but may develop later in life or never.
Identifier: ORPHA:314795
Parent terms: is a Mesomelic and rhizo-mesomelic dysplasia

Associated genes (1):
- SHOX (SHOX homeobox): disease-causing germline mutation(s), PMID:26698168
